Organism: Rattus norvegicus
Source: PANTHER Pathway, Enrichment Map gene sets
Note: members projected from human orthologs

Genes (29):
- Gnb5 (G protein subunit beta 5)
- Gnai2 (G protein subunit alpha i2)
- Gngt2 (G protein subunit gamma transducin 2)
- Gng8 (G protein subunit gamma 8)
- Gnal (G protein subunit alpha L)
- Gng12 (G protein subunit gamma 12)
- Prkx (protein kinase cAMP-dependent X-linked catalytic subunit)
- Gng10 (G protein subunit gamma 10)
- Prkar2b (protein kinase cAMP-dependent type II regulatory subunit beta)
- Oprd1 (opioid receptor, delta 1)
- Gnb2 (G protein subunit beta 2)
- Gnai3 (G protein subunit alpha i3)
- Gnb3 (G protein subunit beta 3)
- Adcy7 (adenylate cyclase 7)
- Gng7 (G protein subunit gamma 7)
- Oprm1 (opioid receptor, mu 1)
- Gnb4 (G protein subunit beta 4)
- Gnai1 (G protein subunit alpha i1)
- Adcy2 (adenylate cyclase 2)
- Gng3 (G protein subunit gamma 3)
- Penk (proenkephalin)
- Gnao1 (G protein subunit alpha o1)
- Creb1 (cAMP responsive element binding protein 1)
- Prkacb (protein kinase cAMP-activated catalytic subunit beta)
- Gnb1 (G protein subunit beta 1)
- Prkar2a (protein kinase cAMP-dependent type II regulatory subunit alpha)
- Prkaca (protein kinase cAMP-activated catalytic subunit alpha)
- Gng5 (G protein subunit gamma 5)
- Pdyn (prodynorphin)

Pathway: Enkephalin release
Identifier: P05913
